GO term: pyrroline-5-carboxylate reductase activity
Species: Sus scrofa
Database: Gene Ontology annotations
Description: Catalysis of the reaction: L-proline + NADP+ = 1-pyrroline-5-carboxylate + NADPH + H+.
Identifier: GO:0004735
Parent terms: is a oxidoreductase activity, acting on the CH-NH group of donors, NAD or NADP as acceptor
Aspect: molecular function
Evidence codes: IBA biological aspect of ancestor; IEA electronic annotation

Genes annotated directly (4):
- PYCR1 (pyrroline-5-carboxylate reductase 1): enables, IEA; IBA
- NOXRED1 (NADP dependent oxidoreductase domain containing 1): enables, IBA
- PYCR3 (pyrroline-5-carboxylate reductase 3): enables, IEA; IBA
- PYCR2 (pyrroline-5-carboxylate reductase 2): enables, IEA; IBA
